endoplasmic reticulum polarization
Gallus gallus, Gene Ontology annotations

The endoplasmic reticulum organization process that results in the structure of the endoplasmic reticulum being oriented in the cell. Endoplasmic reticulum polarization serves as a mechanism to compartmentalize cellular activities and to establish cell polarity.

Identifier: GO:0061163
Synonyms: ER polarization
Parent terms: is a endoplasmic reticulum organization
Aspect: biological process
Evidence codes: IEA electronic annotation

Genes annotated directly (1):
- SHTN1 (shootin 1): involved in, IEA
